# NR1I3 (nuclear receptor subfamily 1 group I member 3)

Organism: Homo sapiens
Source: ChEA3 tissue library, muscle
Content: genes co-expressed with the factor in samples of this tissue

Co-expressed genes (300):
MED9 MTO1 FBXO48 OPA3 TMEM192 TMEM182 L2HGDH FUT1 NQO2 GADL1 PXMP4 MRO SV2B DHODH AKR1B15 MRPS5 UPB1 TTC7B METTL2B ABHD1 PSMG4 ETFB NUBPL ASPA TOGARAM2
FBXW10 SPRYD4 ZNF835 SLC35E3 C4orf36 SLC26A8 HCAR1 OR7D2 HINFP TCEANC2 CA5A RPS6KL1 CAPS2 ACSL6 NEDD4 STARD8 INO80C KIR3DX1 CYB5R5 SLC14A2 TRUB2 BCAS3 NOS2P3 NDUFA9 FAM221A
TTL RPS6KA5 NCMAP C15orf40 ZC3H8 ZNF713 ORC4 PARP15 NIBAN3 TCF23 RP11-169L17.3 ZC3H12D DMAC2L RASEF C12orf60 MOBP HYKK ZNF554 ZNF793 PON3 CCDC125 ACTR3B ACBD7 GFI1B RHOH
ZNF527 MYORG LRRTM4 YWHAQP5 SLC27A5 WHAMMP2 DGKG SH2D3A SPINK9 SLC19A4P AL354828.1 MCF2L2 KLHL6 RP11-10O17.1 RP11-307A17.2 TPD52L1 AMN1 MEIOC GPR12 GSTO2 FAM228B SSTR2 ETFBKMT MYT1L AC008072.1
KPNA5 WNT9B STK33 SPN RP1-76C18.1 RP11-231P20.2 BDH1 IDO2 MTFMT ZNF843 SLC9A4 AL023806.1 OLA1P3 KIF6 RDH16 ACSM2B IKZF3 KLRD1 PDE6A ATP9B FGF13 EFCAB3 ACADSB RP11-111M22.2 WDPCP
METTL21A PLEKHD1 SLC6A20 ZBTB8B COX18 HERC2P8 ZNF383 CCDC30 NANOGP1 C12orf76 MTCO1P25 KYNU CYB5R4 RP11-74M13.4 ADAMTSL3 BORCS8 FAM47E GNRHR2 C4BPB KIAA1328 NPFFR1 HERC2P5 CYP3A5 ZNF774 FAM241A
SLC5A5 SLFN12L FRRS1L AC136289.1 TMEM212 UNC80 REDIC1 FRK CCL22 YAF2 TAF8 RP11-455G16.1 CTD-2554C21.2 RP5-1000K24.2 HLA-DQA1 CFAP54 SLC12A3 SULT1B1 PTGR2 ASTN2 FSIP2 GPR155 HELB TESPA1 GOLGA6L22
BLOC1S6 ZNF519 CCDC127 RP11-809N15.3 AC110926.4 P2RX5-TAX1BP3 HECW1 ZNF445 ZBTB25 ZNF670-ZNF695 NMNAT1 RNF125 CASP10 ADGRF1 MIPOL1 SIGLEC8 RP11-286N22.8 ZSCAN30 CD226 PLA2G4D CEACAM22P SLC37A2 TMEM236 TPH2 KCTD19
GALR1 ZKSCAN3 ZNF506 DRC8 FTO MORC4 GOLGA8R NOPCHAP1 RPAP2 ASB3 IL10 C17orf75 HRG TBC1D8B ZNF471 UBXN2A ZNF26 SGSM1 RDH13 ANXA13 CYP4F8 KCNA2 AC073065.3 TAF1L POU2AF1
LILRA2 SIGLEC10 KIAA2012 TMEM45A AFG1L HHLA1 IYD GYG2P1 DPY19L2P2 EXD1 LRRC57 ST18 GLIPR1L2 CYSLTR1 PIWIL1 RIC3 MAB21L3 SLC24A4 GP2 SLC22A25 LRRC28 RP11-153M7.3 CATSPERG ANKRD20A19P RP11-308D16.2
EYS RP11-536C10.3 IARS2P1 HTN1 OLA1P2 MARVELD3 TMEM239 GABPB2 SNTG1 SACK1F MTRFR ITK DNAAF1 NKAP DCDC1 ZNF169 CLN3 POTEC AMER2 RP11-44F14.1 CSMD3 PCDHA4 PDZD9 RP11-153I24.5 KCNB1
KLF8 CHST12 FGGY TPK1 TRIM69 PNLIPRP1 IGFL4 NWD1 LYRM7 LINC02898 PYHIN1 PRDM7 REXO1L1P CLLU1 GLB1L3 FAM3B RP1L1 DBT ZNF493 RASGRP3 CCDC122 TEX9 WBP2NL SULT1C5P ABCC9
